Organism: Mus musculus
Source: MSigDB 2026.2.Mm, Mammalian Phenotype Ontology

Members (182):
Hoxa3, Rpgrip1l, Tnfrsf11b, Pgap1, Vps25, Ano5, Mmp14, Fbn2, Foxc1, Egr2, Eya1, Wnt5a, Grem2, Lmna, Klf2, Dnmt3a, Tgfb2, Tnf, Cplane1, Cnbp, Prkra, Postn, Gjb2, Ptch1, Bmp7,
Fgfrl1, Brd4, Tbx1, Irf6, Ihh, Ift27, Asap1, Pds5b, Pou3f3, Slc26a2, Asxl1, Zfhx4, Sox9, Shox2, Zic5, Hnrnph2, Cdk10, Pole4, Limk2, Ybx1, Tgds, Ltbp1, Idua, Zeb1, Pax9,
Col27a1, Dync2i1, Tcof1, Mnt, Fuz, Trps1, Rfng, Gkn1, Tbx15, Tnn, Flvcr1, Ltbp3, Phex, Nfic, Chst11, Msx1, Cask, Foxi3, Apc, Sc5d, Dlx5, Gldc, Spred1, Ror2, Lrrk1,
Fam20c, Itgb1, Grb2, Six1, Wdr19, Prdm16, Tmem107, Odaph, Ctsk, Ednra, Wdr11, Ndst1, Otx2, Hat1, Fgfr2, Slc39a13, Pappa2, Bmp5, Edn1, Dlx6, Alkbh1, Ccn2, Foxh1, Egfr, Chuk,
Prickle1, Npr2, Fgf9, Loxl3, Errfi1, Fbn1, Sfn, Chrd, Trp63, Slc25a21, Pkhd1, Ryk, Pdpk1, Smad2, Baz1b, Cacna1s, Hand2, Tent5a, Dlg1, Impa1, Pitx2, Mks1, Cbfb, Foxc2, Tmem67,
Vax1, Ece1, Pth1r, Ski, Gsc, Dph1, Nedd4, Zmpste24, Csgalnact1, Dpp9, Mmp2, Foxn3, Fgfr1, Spry2, Ifitm5, Lpar4, Rspo2, Vegfa, Ascl5, Gpc3, Pthlh, Nubp2, Hspg2, Kat6b, Tnfsf11,
Crkl, Pitx1, Sostdc1, Ids, Gata3, Ccnd1, Tfap2a, Satb2, Gja1, Ibsp, Hapln1, Enam, Sh3pxd2b, Gcn1, Amelx, Prrx1, Slc10a7, Fign, Col11a1, Dkk1, Col2a1, Nabp2, Acvr2a, Xylt1, Ank,
Hhat, Gli2, Alx1, Spry4, Cacna1c, Zic3, Ostm1

Gene set: MP_ABNORMAL_MANDIBLE_MORPHOLOGY
any structural anomaly of the lower bony framework of the mouth where the inferior teeth are held
Exact source: MP:0000458
